GO term: positive regulation of estradiol secretion
Species: Mus musculus
Database: Gene Ontology annotations
Description: Any process that activates or increases the frequency, rate or extent of estradiol secretion.
Identifier: GO:2000866
Synonyms: positive regulation of oestradiol secretion
Parent terms: is a positive regulation of steroid hormone secretion; is a regulation of estradiol secretion
Regulates: positively regulates estradiol secretion
Aspect: biological process
Evidence codes: IEA electronic annotation; ISO sequence orthology

Genes annotated directly (3):
- Cyp19a1 (cytochrome P450, family 19, subfamily a, polypeptide 1): involved in, IEA; ISO
- Mfn2 (mitofusin 2): involved in, ISO
- Spp1 (secreted phosphoprotein 1): involved in, IEA; ISO
